Drugs and their targets in the Therapeutic Target Database (DSigDB)
Organism: Homo sapiens

CHEMBL384687: inhibitor of SLC6A4, SLC6A2
CHEMBL214237: inhibitor of SLC6A4, SLC6A2
KF-A5: inhibitor of SLC6A4, SLC6A2
(S)-NORDULOXETINE: inhibitor of SLC6A4, SLC6A2
AGN-PC-0MVSJ7: inhibitor of SLC6A4, SLC6A2
LY-367,265: inhibitor of SLC6A4, SLC6A2, HTR2A; drug s of SLC6A4, SLC6A2, HTR2A
CHEMBL408950: inhibitor of SLC6A4, SLC6A2, SLC6A3
WIN-35066-2: inhibitor of SLC6A4, SLC6A2, SLC6A3
R-NORDULOXETINE: inhibitor of SLC6A4, SLC6A2, SLC6A3
CHEMBL260151: inhibitor of SLC6A4, SLC6A2, SLC6A3
(S)-Norfluoxetine: inhibitor of SLC6A4, SLC6A2, SLC6A3
CHEMBL258725: inhibitor of SLC6A4, SLC6A2, SLC6A3
CHEMBL260682: inhibitor of SLC6A4, SLC6A2, SLC6A3
Litoxetine: inhibitor of SLC6A4, SLC6A2, SLC6A3
RTI-219: inhibitor of SLC6A4, SLC6A2, SLC6A3
CHEMBL1080787: inhibitor of SLC6A4, SLC6A2, SLC6A3
CHEMBL263636: inhibitor of SLC6A4, SLC6A2, SLC6A3
(R)-Norfluoxetine: inhibitor of SLC6A4, SLC6A2, SLC6A3
Troparil: inhibitor of SLC6A4, SLC6A2, SLC6A3
PYROVALERONE: inhibitor of SLC6A4, SLC6A2, SLC6A3
SureCN7288850: inhibitor of SLC6A4, SLC6A2, SLC6A3
1S,2R-milnacipran: inhibitor of SLC6A4, SLC6A2, SLC6A3
Nisoxetine: inhibitor of SLC6A4, SLC6A2, SLC6A3
(R)-duloxetine: inhibitor of SLC6A4, SLC6A2, SLC6A3
CHEMBL409881: inhibitor of SLC6A4, SLC6A2, SLC6A3
Tenamfetamine: inhibitor of SLC6A4, SLC6A2, SLC6A3
para-Chloroamphetamine: inhibitor of SLC6A4, SLC6A2, SLC6A3
8R-hydroxylobelane: inhibitor of SLC6A4, SLC6A3
FLUOXETINE HYDROCHLORIDE: inhibitor of SLC6A4, SLC6A3
WIN 350650-2: inhibitor of SLC6A4, SLC6A3
10S-hydroxylobelane: inhibitor of SLC6A4, SLC6A3
CHEMBL124219: inhibitor of SLC6A4, SLC6A3
1-Benzylpiperidine hydrochloride: inhibitor of SLC6A4, SLC6A3
CHEMBL217815: inhibitor of SLC6A4, SLC6A3
8S-hydroxylobelane: inhibitor of SLC6A4, SLC6A3
CHEMBL425617: inhibitor of SLC6A4, SLC6A3
CHEMBL213613: inhibitor of SLC6A4, SLC6A3
10R-hydroxylobelane: inhibitor of SLC6A4, SLC6A3
(2R,3R)-iodoreboxetine: inhibitor of SLC6A4, SLC6A3
(2S,3S)-iodoreboxetine: inhibitor of SLC6A4, SLC6A3
